PIGP
Homo sapiens, Harmonizome dataset Pathway Commons Protein-Protein Interactions

phosphatidylinositol glycan anchor biosynthesis, class P. This gene encodes an enzyme involved in the first step of glycosylphosphatidylinositol (GPI)-anchor biosynthesis. The GPI-anchor is a glycolipid found on many blood cells that serves to anchor proteins to the cell surface. The encoded protein is a component of the GPI-N-acetylglucosaminyltransferase complex that catalyzes the transfer of N-acetylglucosamine (GlcNAc) from UDP-GlcNAc to phosphatidylinositol (PI). This gene is located in the Down Syndrome critical region on chromosome 21 and is a candidate for the pathogenesis of Down syndrome. Alternatively spliced transcript variants encoding different isoforms have been described. [provided by RefSeq, Jul 2008] (NCBI Entrez Gene Database, 51227)

Link: http://www.ncbi.nlm.nih.gov/gene/51227
Set type: interacting protein
Association: protein-protein associations from low-throughput or high-throughput protein-protein interaction data
Measurement: association by data aggregation

Genes (9):
DPM2, HNF4A, MAX, MYC, NRF1, PIGA, PIGC, PIGH, PIGQ
